Organism: Caenorhabditis elegans
Source: WormEnrichr library Phenotypes WormBase 2018
Set type: genes associated with a phenotype

Genes (34):
klp-17, zen-4, ipla-1, dnc-2, aspm-1, klp-3, txdc-9, K08E3.13, rsa-1, ima-2, klp-15, dcn-1, dnc-1, sas-4, mel-28, klp-18, air-1, gpa-16, K08E3.11, eri-1, mei-1, cyk-4, Y53F4B.40, knl-3, imb-1,
klp-16, sas-5, cdc-14, rrf-3, zyg-9, mel-26, C17G10.13, spd-1, ran-1

Set: spindle defective early emb WBPhenotype:0000759
